Liasis olivaceus: curated Gene Ontology annotations
Source: UniProt-GOA
Evidence codes: ISS sequence or structural similarity

mitochondrial inner membrane (cellular component, GO:0005743)
- MT-CYB (Cytochrome b): located in, ISS
